Organism: Homo sapiens
Source: Enrichr library ARCHS4 TFs Coexp
Set type: genes whose expression correlates most with the named gene across public RNA-seq samples
Resource: http://amp.pharm.mssm.edu/archs4

Genes (299):
TBC1D8B, FITM2, FCRL5, PHF12, TRIM38, PCSK7, ZNF445, ZNF788P, IL4R, RGS13, MACROD2, RP11-307A17.2, TBC1D27P, TLCD2, C2orf81, BLK, OFD1P6Y, UQCRHL, FSIP2, MEF2B, ZNF8, MCF2L2, KLF8, MDM4, NOS1,
COL28A1, PHB1P8, ACSM5P1, AC073065.3, ZNF506, BCL7A, IL21R, PUS7L, ODF2L, SHISA9, CCDC57, ZNF891, SKA1, CFAP69, SLC36A2, HES2, ORAI2, CCDC144A, MCOLN2, CA5A, TMEM131L, MYLK3, NXNL2, CHST12, OPA3,
HTN1, ZNF621, CHRM5, CIITA, MPV17L, XKR9, C4orf36, IGHV3-41, L2HGDH, RP11-175P13.3, MTND4P14, FNBP4, C5AR2, TRABD2A, RP11-321E2.2, ANKLE2, CNKSR3, DISP2, SLC13A4, SFXN2, VN1R51P, IMPDH1P6, NMNAT1, RP11-174O3.3, INTU,
PHC3, METTL21A, RP11-252A24.2, WASH5P, STARD9, SRCAP, ANKLE1, RP11-386I23.1, ADAMTSL3, RASSF6, WTIP, SLC25A45, POGZ, TAF8, AP005901.1, ZAN, PLEKHM1P1, RP11-429P3.2, ASB3, MFAP1P1, AP4S1, ZNF766, CIMIP6, TMEM212, PAX5,
WDR62, TCP10L3, HYKK, RP11-111M22.2, GK5, ZNF37BP, RASGRP3, BCAS4, SMAD2, SYMPK, HLA-DQA1, GCSAM, KYNU, CYSLTR1, OLA1P3, NPFFR1, ARL17A, ASTN2, CDHR4, C8orf34, FAM241A, ARID1A, PROX2, FRK, RILPL2,
SLC16A7, NR2C2, CYCSP34, PSD4, AKR1B15, PDE4C, RPS6KA5, KIR3DX1, RP11-423F24.3, ZKSCAN3, TRIM41, C4BPB, ZNF333, FAM221A, ABCA9, FANCA, MAP4K1, CCDC122, MTMR9, KLHL6, PSPN, RP11-484L7.2, CCDC88C, RP1-296G17.3, ATXN3,
LINC02898, CLN5, BCL2, ORC6, RP11-153I24.5, CFLAR, MGAT4C, IRF4, ATP5F1AP1, ZNF670-ZNF695, ICOSLG, TBC1D22A, RP11-551L14.4, ZBTB8A, VN1R1, ZNF26, SFT2D2, POLE, CNR2, AICDA, EFCAB12, NEDD4, LCN15, FTO, SLC9A4,
MIDEAS, MORC4, CLN3, RICTOR, CEP250, USP42, POLR2J3, TCAF2, ACSF3, AP1M1, NFATC2IP, SNX29P2, ARID1B, RP11-708L7.9, KLHDC4, DDHD1, IFT38, ZBTB8B, HSPA8P9, MS4A1, SH2D3A, SWAP70, NOPCHAP1, ZNF519, PDP2,
ATP6AP1L, C2CD3, CD22, SLFN12L, DOCK8-AS1, CARD11, PCDHGA6, ACBD7, POU2AF1, BLOC1S6, PCDHA4, TMEM105, FAM228B, HELB, ZBTB21, EHMT1, PRSS46P, KIF18B, CLEC17A, NUGGC, NIBAN3, RP11-153M7.3, ZBTB25, ST3GAL2, ADAMTS4,
SCAND2P, KPNA5, RUBCNL, ING5, MIPOL1, GNRHR2, OR2AT4, ZNF562, RP11-428G5.7, ZNF70, PARP15, RP11-638L3.4, METTL2B, LRRC37A7P, PROSER3, SCIMP, ELL3, OPHN1, MGA, TSSC2, FNBP1, SULT1B1, MAPKAPK5, HCAR1, REXO1L1P,
ZNF844, ZC3H12D, RP11-311B14.1, KB-1980E6.2, KIAA1328, IRAK4, NEK5, HTRA4, CD19, ZNF587, IRAG2, SZT2, CEACAM22P, ING1, KCNV1, GOLGA2P5, CHST6, ZNF526, TSLIG3C, PEX26, NUP210, MORN3, SYNE3, TMC2, CYB5R5,
C12orf42, CIMAP1A, ZNF716, RPAP2, GAB4, WDPCP, SERPINA9, AGO3, WFDC1, TCEANC2, CCDC125, ORC4, TOGARAM2, SLC35E3, OLFM5P, INPP5B, RP11-379K17.5, MTRFR, UBR5, MTO1, BRI3BP, TMEM192, RAD51D, MSH5

Set: PRDM15 human tf ARCHS4 coexpression
